interleukin-33 binding
Bos taurus, Gene Ontology annotations

Binding to interleukin-33.

Identifier: GO:0002113
Synonyms: IL-33 binding
Parent terms: is a cytokine binding
Aspect: molecular function
Evidence codes: IBA biological aspect of ancestor; IEA electronic annotation

Genes annotated directly (1):
- IL33R (interleukin 33 receptor): enables, IBA; IEA
